Peptidase C2, calpain family
Homo sapiens, Harmonizome dataset InterPro Predicted Protein Domain Annotations

Link: https://www.ebi.ac.uk/interpro/entry/IPR022684
Set type: protein domain
Association: protein-protein domain associations by sequence similarity to domain signatures
Measurement: association by computational motif search

Genes (14):
- CAPN1 (calpain 1)
- CAPN10 (calpain 10)
- CAPN11 (calpain 11)
- CAPN12 (calpain 12)
- CAPN13 (calpain 13)
- CAPN14 (calpain 14)
- CAPN15 (calpain 15)
- CAPN2 (calpain 2)
- CAPN3 (calpain 3)
- CAPN5 (calpain 5)
- CAPN6 (calpain 6)
- CAPN7 (calpain 7)
- CAPN8 (calpain 8)
- CAPN9 (calpain 9)
